PMC4636226-pone.0141171.s004.xls-Genes UP mRNA-Unnamed 18
Homo sapiens, Enrichr library Rummagene signatures

Study: PMC4636226
Set type: gene sets mined from supplementary tables of open-access papers
Resource: https://rummagene.com/

Labelled up (170):
FCGR3B, GIMAP1, BANF1, IGLL5, CXXC5, IL2RA, CNDP2, APOBEC3F, RHOB, SMIM30, FKBP5, MZT2B, NPDC1, SEM1, HLA-DRB4, MYB, CX3CR1, CTSZ, SPI1, PTP4A3, CHST2, NASP, PIM1, AAMP, RRM2,
NFKBIZ, AGFG1, APOBEC3B, DEFA5, TYROBP, UNC93B1, FGL2, LYZ, FGR, OAS1, SLC71A2, USP41P, GBP3, CITED4, TMEM250, SOCS2, DUSP1, DYNLL1, SLC39A1, SDHAF3, FCN2, MAPKAPK3, CUX1, CFD, MZT2A,
CAPG, HCK, RGS19, RIGI, P2RX5, FCN1, TXNRD2, GIMAP4, LYN, MRPS26, SLC40A1, SLC25A20, CCT5, CBX1, HLA-DRB3, GBP2, RALB, AHSA1, MSRB1, RBM14, CISH, BEX3, IFIT3, MS4A7, SOCS1,
PRTN3, FOS, THOC6, NDUFB3, ACADM, ABI3, IRF8, ING4, CDKN1C, MCM4, IFITM3, TOR1A, RAB10, USP18, TRIM69, FARSA, LPAR6, CDK4, HLA-DRB5, PYCARD, HSPB1, GLRX, MAPK14, EGLN2, TMEM35B,
CBR1, HLA-DRA, ATP6V1D, TIMMDC1, GPR171, CD79B, RINL, IARS1, FASTKD4, DEXI, FCGR3A, MPO, MRPS31, ACTR3, HLA-DRB1, TCL1A, EFR3A, IFI30, S100A9, HBE1, IFITM2, CD68, TYMP, VASP, THOC3,
DACT1, CFP, SERPINA1, ELANE, CTSG, ICAM2, CSF1R, TNFSF10, APOBEC3D, UNC45A, CST3, FCER1G, EXOSC5, CFAP298, LDLRAP1, AARS1, IFNGR2, SH2D3C, SELENOH, ARFRP1, SNAPIN, ADTRP, PRKDC, S100A8, GBP1,
COA3, ANTKMT, IGLL1, APOBEC3H, COPB2, PRDX3, ISG20, HMOX1, S100A11, NUDT2, PTGER2, RBM14-RBM4, CDK2AP2, HSD17B4, DPY30, APOBEC3G, WARS1, PSMA5, WRNIP1, S100B
